# transmembrane-ephrin receptor activity

Organism: Bos taurus
Source: Gene Ontology annotations
Aspect: molecular function
Evidence codes: IBA biological aspect of ancestor; IEA electronic annotation

Combining with a transmembrane ephrin to initiate a change in cell activity.

Genes annotated directly (3):
- EPHA4 (EPH receptor A4): enables, IBA; IEA
- EPHB2 (EPH receptor B2): enables, IBA; IEA
- EPHB1 (EPH receptor B1): enables, IBA; IEA

Genes annotated directly: enables, IBA (5):
EPHA10 EPHA3 EPHA7 EPHB3 EPHB6

Identifier: GO:0005005
Synonyms: transmembrane-Eph receptor activity
Parent terms: is a ephrin receptor activity
